# origin recognition complex

Organism: Arabidopsis thaliana
Source: Gene Ontology annotations
Aspect: cellular component
Evidence codes: IEA electronic annotation; ISS sequence or structural similarity

A multisubunit complex that is located at the replication origins of a chromosome.

Genes annotated directly (7):
- ORC4 (origin recognition complex subunit 4): part of, IEA; ISS PMID:16179646
- ORC2 (origin recognition complex second largest subunit 2): part of, IEA; ISS PMID:16179646
- ORC5 (origin recognition complex protein 5): part of, IEA; ISS PMID:16179646
- ORC3 (origin recognition complex subunit 3): part of, ISS PMID:16179646
- ORC1B (origin of replication complex 1B): part of, ISS PMID:16179646
- ORC6 (origin recognition complex protein 6): part of, ISS PMID:16179646
- ORC1A (origin recognition complex 1): part of, ISS PMID:16179646

Identifier: GO:0000808
Synonyms: ORC; origin of replication recognition complex
Parent terms: is a protein-containing complex; part of chromosome
Child terms with annotated genes: nuclear origin of replication recognition complex (7)
